Organism: Rattus norvegicus
Source: Gene Ontology annotations
Aspect: biological process
Evidence codes: IBA biological aspect of ancestor; IEA electronic annotation; IMP mutant phenotype; ISO sequence orthology; ISS sequence or structural similarity

Genes annotated directly (2):
- Ctsh (cathepsin H): involved in, ISS; IEA; ISO
- Lnpep (leucyl and cystinyl aminopeptidase): involved in, IMP PMID:16771832; IBA

Further genes annotated to more specific terms (3):
Ece1, Mme, Ace

GO term: neuropeptide catabolic process
The chemical reactions and pathways resulting in the breakdown of neuropeptides. Neuropeptides are signaling peptides that travel across a synaptic junction.
Identifier: GO:0010813
Parent terms: is a peptide catabolic process
Child terms with annotated genes: substance P catabolic process (3)
